Guide to Pharmacology Chemical Ligands of Receptors
Organism: Homo sapiens
Source: Harmonizome
Chemical ligand-receptor interactions curated by experts

CXCR2 ([125I]CXCL5)
SSTR3 (L-796 778)
GRPR ((D-Ala11]bombesin)
KCNT1, KCNT2 (Cl-)
C5AR1, C5AR2 ([125I]C5a (human))
CNR1, CNR2 ([3H]WIN55212-2)
GALR1 ([19Lys 26Leu]-galparan)
CCR1, CCR5 ([125I]CCL8 (human))
NPR2 ([Ser11](N-CNP C-ANP)pBNP2-15)
TACR2 ([3H]GR100679)
EDNRA ([125I]PD164333)
CRHR1, CRHR2 ([125I]urocortin 1 (mouse rat))
NTSR2 (Trp11-neurotensin)
GRIN1, GRIN2A, GRIN2B, GRIN2C, GRIN2D ([3H]CGP61594)
FPR2 ([3H]LXA4)
HTR2A, HTR2B, HTR2C ((R)-DOI)
TBXA2R ([125I]SQ-29548)
CNR1 ([123I]AM251)
PTAFR (2-O-methyl-PAF C-18)
ADCYAP1R1, VIPR1, VIPR2 ([125I]PACAP-27)
CCKAR, CCKBR (L-740093)
PTH1R ([His5 Arg19]PTH-(1-34) (human))
XCR1 ([125I]XCL1)
CCKBR ([3H]L365260)
HMGCR ((3S)-4-{[(E)-2-[3'-(4-fluorophenyl)spiro[cyclopentane-1 1'-indene]-2'-yl]ethenyl](hydroxy)phosphoryl}-3-hydroxybutanoic acid)
HTR1A ([3H]p-MPPF)
CCR1, CCR5 ([125I]CCL3 (human))
GRIN1, GRIN2A, GRIN2B, GRIN2C, GRIN2D ([3H]CGP39653)
GRIN1, GRIN2A, GRIN2B, GRIN2C, GRIN2D ([3H]MK-801)
TACR3 ([3H]senktide)
